# DMPK1

Organism: Homo sapiens
Source: KEA3, The Kinase Library library
Content: substrates predicted from peptide-array kinase motifs

Predicted substrates (894):
AANAT, ABCB1, ABCG2, ABLIM1, ABLIM3, ACIN1, ACTL8, ADD2, ADGRG7, ADRA1D, ADRB1, AEBP2, AGAP2, AGAP3, AICDA, AKAP12, AKAP5, AKAP9, AKT1, ALKBH5, ALOX5, ALPK3, ALYREF, ANK1, ANKRD2,
ANKRD33B, ANKRD34A, ANP32B, APC, APOBEC3B, APOBEC3G, APP, APTX, AQP2, AR, AREL1, ARHGAP11A, ARHGAP15, ARHGAP21, ARHGAP25, ARHGAP27, ARHGAP35, ARHGAP39, ARHGAP45, ARHGEF12, ARHGEF18, ARHGEF26, ARHGEF38, ARHGEF5, ARID4A,
ARMC1, ASH1L, ASPM, ATAD2, ATAD5, ATF7, ATF7-NPFF, ATL2, ATOSB, ATP1A1, ATR, ATRX, ATXN1, ATXN7, AURKA, AURKB, AURKC, BAG6, BAHD1, BATF, BAZ2A, BCOR, BDP1, BEGAIN, BMAL1,
BNC1, BNIP3, BOD1L1, BORCS6, BRAF, BRCA1, BRD1, BRWD3, BTK, C2CD2, C2CD2L, CA9, CAAP1, CABLES1, CABLES2, CAMK2A, CAMK2D, CAMK2G, CAMKK1, CAMSAP3, CARD11, CASKIN1, CASKIN2, CASP3, CASP9,
CBARP, CBX5, CCAR2, CCDC120, CCDC6, CCDC61, CCDC80, CCDC86, CCDC88A, CCM2L, CCNY, CCNYL1, CCPG1, CD163L1, CD74, CDC25A, CDC25B, CDC26, CDC42BPA, CDC42BPB, CDC42EP1, CDC42EP4, CDCA2, CDCA7, CDCA8,
CDK11A, CDK11B, CDK12, CDK13, CDK14, CDK17, CDK18, CDK9, CDKN1A, CDKN1B, CDR2L, CEBPZ, CENPA, CENPF, CEP128, CEP170, CEP170B, CFL1, CFTR, CGB3, CGB5, CGB8, CGNL1, CHAF1B, CHD1,
CHD2, CHD8, CHEK1, CHERP, CHKB, CHMP7, CHORDC1, CIC, CKB, CKM, CKMT2, CLASP1, CLDN5, CLIC6, CLK1, CLK2, CLK3, CLK4, CNOT12, COL16A1, COPRS, CRACD, CRACDL, CRACR2B, CREBBP,
CREBZF, CRK, CRYBG1, CRYBG3, CTBP1, CTDSPL2, CTPS1, CTR9, CUX1, CYS1, CYTH2, DAAM2, DAPK3, DAXX, DCAF10, DCLRE1A, DCLRE1C, DCUN1D5, DDA1, DDX41, DDX54, DEPDC5, DGAT1, DGKZ, DLC1,
DLG1, DMAP1, DMD, DMXL1, DMXL2, DNPEP, DONSON, DOT1L, DPP8, DPYSL2, DR1, DRD2, DRD3, DRD4, DSN1, DSP, DUOX1, DUSP7, DUSP9, DYNC1LI1, E4F1, EBAG9, ECT2, EGFR, EHBP1L1,
EI24, EIF3A, EIF4G1, ELF1, ELL, EMSY, EOMES, EP400, EPB41L2, EPB41L4A, EPS15L1, EPS8L1, ERBB2, ERCC6L2, ERRFI1, ESR1, ESR2, ETV1, ETV5, EXD2, EZH2, F11R, FAM131B, FAM47A, FASN,
FBP1, FGF2, FHIP1B, FHOD1, FHOD3, FKBP15, FLNC, FOXG1, FOXP1, FOXP3, FRMD4B, FRY, FRYL, FTSJ3, FXYD1, GAB2, GABRB1, GABRB2, GABRB3, GAS2L1, GAS7, GATA1, GATA2, GATA3, GDPD5,
GEMIN2, GFAP, GIT2, GLI2, GLI3, GNA12, GNA13, GOLGA3, GON4L, GPATCH2, GPATCH8, GPBP1, GPBP1L1, GPR15, GPR174, GRAP2, GRIK1, GRIN1, GRK7, GRWD1, GTF2F1, GTF3C1, GTSE1, GUCA1B, H1-5,
H2BC10, H2BC12, H2BC12L, H2BC13, H2BC14, H2BC15, H2BC18, H2BC21, H2BC3, H2BC4, H2BC5, H2BC6, H2BC7, H2BC8, H2BC9, H4C1, H4C11, H4C12, H4C13, H4C14, H4C15, H4C2, H4C3, H4C4, H4C5,
H4C6, H4C8, H4C9, HASPIN, HBP1, HDAC6, HEATR3, HECTD1, HERC2, HEXD, HEXIM1, HID1, HIPK2, HIVEP1, HK2, HLCS, HMGXB4, HNRNPU, HRH1, HSD17B11, HSF1, HSPA2, HSPA8, HSPH1, HUWE1,
IER2, IFI16, IFRD1, IKZF1, IKZF3, IL1A, IL2RA, ILDR1, INCENP, INF2, INTS1, INTS3, INTS9, INVS, IQGAP2, IRAG1, IRAG2, IRF2BPL, IRS1, IRS2, IRS4, JADE2, JMJD6, KANK1, KAT5,
KAT6A, KATNA1, KCNH2, KCNJ1, KCNJ16, KCNK2, KCNK3, KCNK9, KCNMB4, KCNN2, KCTD15, KDM2B, KDM3B, KDM5A, KIAA1217, KIAA1671, KIF13B, KIF14, KIF16B, KIF1C, KIF23, KIF27, KIF2A, KIF2C, KIF3A,
KIF4A, KIF7, KLF2, KLF4, KMT2A, KMT2B, KNL1, KNOP1, KRAS, KRI1, KSR2, LARP1, LARP7, LDB1, LEMD2, LIMCH1, LIMK1, LIMK2, LIN9, LIPE, LLGL2, LMNA, LMO7, LRFN1, LRP6,
LRPAP1, LRRC1, LRRC41, LRRC47, LRRFIP1, LRRFIP2, LTF, LUC7L3, LURAP1, LYAR, LYL1, LYST, MACF1, MADD, MAP3K1, MAP3K11, MAP3K2, MAP3K7, MAP4K4, MAP7D1, MAPKAP1, MARCKS, MARK1, MARK3, MARK4,
MAST2, MATR3, MBOAT2, MCOLN1, MCOLN2, MDM2, MDN1, MEPCE, METAP2, MEX3D, MGA, MICAL3, MICALL1, MIDEAS, MIIP, MINK1, MKI67, MLLT3, MLPH, MLXIPL, MMP14, MN1, MORC3, MPHOSPH8, MPIG6B,
MPRIP, MSANTD4, MSX2, MTF2, MTMR10, MTMR14, MTSS1, MTUS1, MVD, MYBBP1A, MYC, MYD88, MYH1, MYH7, MYL11, MYO18A, MYO1E, MYO1F, MYO3A, MYO9B, MYOF, MYOM3, NAV1, NCAPH, NCBP1,
NCF4, NCOA6, NCOR1, NCOR2, NDE1, NDEL1, NEBL, NELFA, NEO1, NET1, NFATC1, NFATC2, NFATC4, NFRKB, NGEF, NHS, NHSL1, NHSL3, NKD2, NLGN4X, NLRP3, NOLC1, NOP2, NOP56, NRIP1,
NSD2, NSD3, NUCKS1, NUDC, NUFIP2, NUMA1, NUMB, NUP93, OBSCN, OPRM1, ORAI1, ORC3, OSBPL3, OSBPL5, P2RY2, P3H3, P4HA1, PABIR2, PACS1, PAK1, PAK2, PAK3, PAK4, PANK2, PARP10,
PATJ, PATL1, PAWR, PBRM1, PCF11, PCGF2, PCM1, PDE3A, PDE3B, PDE8A, PDLIM4, PDS5B, PDZD2, PELI1, PFKFB2, PHACTR4, PHC2, PHC3, PHETA1, PHF2, PHF20, PHF24, PHF3, PHF6, PHF8,
PHLDB1, PHRF1, PI4KA, PIANP, PIGB, PIMREG, PIN1, PIP5K1C, PITPNB, PKD2, PKP1, PLCB3, PLCG2, PLD1, PLEC, PLEK, PLEKHA3, PLEKHA5, PLEKHA6, PLEKHG2, PLIN5, PLK1, PLK3, PLPP7, PLXDC2,
PLXNB1, POLR1A, POLR3C, POU2F1, POU2F3, POU3F2, POU5F1, PPFIBP1, PPIP5K2, PPP1R10, PPP1R11, PPP1R12A, PPP1R12B, PPP1R12C, PPP1R17, PPP1R1A, PPP1R1B, PPP1R1C, PPP1R8, PPP2R5D, PRDM2, PRDX5, PREP, PREX1, PRICKLE3,
PRKD1, PRKD2, PRKD3, PRKDC, PRM2, PRPF19, PRPF38B, PRR14L, PRR36, PRR5, PRRT3, PTPN12, PTPN14, PTPN22, PUM1, PYGO2, RACGAP1, RAD51, RALA, RALGAPA1, RAP1A, RAP1B, RAPGEF2, RAPGEF6, RARA,
RARG, RASAL2, RASAL3, RASGRF1, RASGRP1, RASGRP2, RASGRP3, RASSF1, RASSF4, RBM14, RBM15, RBM15B, RBM17, RBM34, RBM6, RBM8A, RECQL4, RELA, REM2, REPIN1, RET, RFX5, RGCC, RGS14, RGS18,
RGS3, RHBDF2, RHOA, RIMS1, RIPK1, RND3, RNF111, RNF157, RNF19A, RNF217, ROCK1, ROCK2, RPL10A, RPL13, RPL15, RPS3A, RPS6, RPTOR, RRAD, RSBN1, RTN4, RUFY1, RUVBL2, RYR2, S1PR1,
SACK1G, SALL3, SAMSN1, SAP30, SAP30L, SAPCD2, SARM1, SASH1, SASH3, SBNO1, SBSPON, SCAF1, SCAP, SCARF1, SCRIB, SEC63, SECISBP2L, SELENON, SENP2, SETD1A, SETD2, SF1, SF3B1, SGIP1, SGO2,
SHTN1, SIAH1, SIK1, SIK2, SIK3, SIPA1L3, SKI, SLA2, SLAIN2, SLC12A5, SLC14A2, SLC18B1, SLC1A3, SLC27A2, SLC2A1, SLC4A4, SLC6A15, SLC8B1, SLF2, SLITRK4, SLX9, SMARCB1, SMARCC1, SMARCC2, SMCHD1,
SMN1, SMN2, SNAP23, SNAP25, SNIP1, SNPH, SON, SORBS2, SOX9, SP1, SP100, SPAG9, SPEG, SPN, SRBD1, SRCAP, SRF, SRGAP1, SRGAP3, SRRM1, SRRM2, SRSF10, SRSF11, SRSF2, SRSF3,
SSH2, SSH3, STAG2, STAR, STIM1, STK11, STK11IP, STK24, STK25, STK26, STK3, STK4, STRADA, STXBP5, SUN1, SUN2, SUPT16H, SUPT6H, SYMPK, SYNPO2, SYT6, SYTL1, SZRD1, TACC2, TACSTD2,
TAGAP, TAOK1, TBC1D1, TBC1D30, TBC1D4, TBC1D5, TBX21, TCF20, TCOF1, TDRP, TERF1, TERF2IP, TESK2, TEX2, THEMIS2, THOC5, TIAM1, TKFC, TNFRSF1A, TNIK, TNNI3, TNS1, TOP2A, TOP2B, TOPBP1,
TOR4A, TP53BP1, TP53RK, TRA2A, TRA2B, TRHDE, TRIM17, TRPC1, TRPC3, TRPC6, TRPM4, TRPS1, TRPV1, TRPV6, TTC39B, TTF1, TTN, TWIST1, UBA1, UBE2O, UBE2T, UBR4, UBR5, UHRF1, URI1,
USP13, USP34, USP40, UTP23, VASP, VPS13C, VTN, WASHC2A, WASHC2C, WBP1, WDR4, WDR43, WDR62, WDR81, WNK1, WNK4, WRNIP1, WWC3, XAF1, XIRP2, YJU2B, ZBTB44, ZC3H11A, ZC3H11B, ZC3H13,
ZC3HAV1, ZFP36, ZFP62, ZFP91, ZFR, ZMYM4, ZNF106, ZNF212, ZNF264, ZNF316, ZNF337, ZNF444, ZNF512B, ZNF518A, ZNF574, ZNF587, ZNF609, ZNF687, ZNF805
